GO term: receptor recycling
Species: Homo sapiens
Database: Gene Ontology annotations
Description: The process that results in the return of receptor molecules to an active state and an active cellular location after they have been stimulated by a ligand. An active state is when the receptor is ready to receive a signal.
Identifier: GO:0001881
Parent terms: is a receptor metabolic process
Child terms with annotated genes: protein import into peroxisome matrix, receptor recycling (8); insulin receptor recycling (3)
Aspect: biological process
Evidence codes: IBA biological aspect of ancestor; IDA direct assay; IEA electronic annotation; IMP mutant phenotype; ISS sequence or structural similarity

Genes annotated directly (9):
- PHETA1 (PH domain containing endocytic trafficking adaptor 1): involved in, IMP PMID:21233288; IBA
- PHETA2 (PH domain containing endocytic trafficking adaptor 2): involved in, IMP PMID:21233288; IBA
- NSG1 (neuronal vesicle trafficking associated 1): involved in, ISS; IBA; IEA
- ARFGEF2 (ARF guanine nucleotide exchange factor 2): involved in, IDA PMID:16477018
- EHD3 (EH domain containing 3): involved in, IMP PMID:21791287
- REP15 (RAB15 effector protein): involved in, IMP (has input TF) PMID:16195351; IEA; IBA
- SNX27 (sorting nexin 27): involved in, IDA PMID:21602791; IBA
- RAB11B (RAB11B, member RAS oncogene family): involved in, ISS; IEA
- LMTK2 (lemur tail kinase 2): involved in, IMP PMID:18029400; IMP PMID:18429820

Genes annotated directly: involved in, IBA (5):
CALY, NSG2, SNX16, SNX17, SNX31

Further genes annotated to more specific terms (11):
CTSD, PEX1, PEX10, PEX12, PEX2, PEX26, PEX5, PEX6, PTPN1, SORL1, USP9X
